L-cysteine:2-oxoglutarate transaminase activity
Sus scrofa, Gene Ontology annotations

Catalysis of the reaction: L-cysteine + 2-oxoglutarate = 2-oxo-3-sulfanylpropanoate + L-glutamate.

Identifier: GO:0047801
Synonyms: cysteine transaminase activity; L-cysteine:2-oxoglutarate aminotransferase activity
Parent terms: is a amino acid transaminase activity
Aspect: molecular function
Evidence codes: EXP inferred from experiment; IBA biological aspect of ancestor; IEA electronic annotation; ISS sequence or structural similarity

Genes annotated directly (2):
- A0A287BBW3: enables, IBA
- GOT1 (glutamic-oxaloacetic transaminase 1): enables, EXP PMID:4634443; IEA; ISS
